microRNA set: cell cortex region (GO:0099738)
Species: Mus musculus
Database: miEAA, GO Annotations indirect mature

microRNAs (3):
mmu-miR-541-5p, mmu-miR-9-5p, mmu-miR-19b-3p
